Organism: Homo sapiens
Source: DSigDB
Evidence: ChEMBL activity

Targets (1):
- SIRT1 (sirtuin 1)

Compound: Sirtinol
